# export from the mitochondrion

Organism: Canis lupus familiaris
Source: Gene Ontology annotations
Aspect: biological process
Evidence codes: IEA electronic annotation

The directed movement of substances from the mitochondrion to the cytosol.

Genes annotated directly (1):
- ABCB10 (ATP binding cassette subfamily B member 10): involved in, IEA

Identifier: GO:0170037
Parent terms: is a mitochondrial transmembrane transport
